Organism: Gallus gallus
Source: Gene Ontology annotations
Aspect: molecular function
Evidence codes: IBA biological aspect of ancestor

Genes annotated directly: enables, IBA (5):
SMARCA1, SMARCA2, SMARCA4, SMARCA5, SMARCAD1

GO term: nucleosome array spacer activity
A histone octamer slider activity that spaces nucleosomes along chromosomal DNA. This activity is involved in assembling chromatin in uniform nucleosome arrays to regulate transcription by RNA polymerases I, II, and III, as well as DNA replication, recombination and repair.
Identifier: GO:0140750
Synonyms: nucleosome array spacing activity
Parent terms: is a histone octamer slider activity
